Hereditary sensory and autonomic neuropathy type 2
Homo sapiens, Orphanet rare diseases and associated genes

A rare hereditary sensory and autonomic neuropathy characterized by profound and universal sensory loss involving large and small fiber nerves.

Identifier: ORPHA:970
Parent terms: is a Autosomal recessive hereditary sensory and autonomic neuropathy

Associated genes (4):
- KIF1A (kinesin family member 1A): disease-causing germline mutation(s) (loss of function), PMID:21089229
- RETREG1 (reticulophagy regulator 1): disease-causing germline mutation(s) (loss of function), PMID:21089229
- SCN9A (sodium voltage-gated channel alpha subunit 9): disease-causing germline mutation(s) (loss of function), PMID:23596073
- WNK1 (WNK lysine deficient protein kinase 1): disease-causing germline mutation(s) (loss of function), PMID:21089229
